Organism: Sus scrofa
Source: Gene Ontology annotations
Aspect: biological process
Evidence codes: IEA electronic annotation

Genes annotated directly (2):
- ATP2B4 (ATPase plasma membrane Ca2+ transporting 4): involved in, IEA
- ADAMTS12 (ADAM metallopeptidase with thrombospondin type 1 motif 12): involved in, IEA

Further genes annotated to more specific terms (7):
- SEMA6A (semaphorin 6A)
- DAB2IP (DAB2 interacting protein)
- EMILIN1 (elastin microfibril interfacer 1)
- PIK3CB (phosphatidylinositol-4,5-bisphosphate 3-kinase catalytic subunit beta)
- HRG (histidine rich glycoprotein)
- NR2F2 (nuclear receptor subfamily 2 group F member 2)
- SPRY2 (sprouty RTK signaling antagonist 2)

GO term: negative regulation of cellular response to vascular endothelial growth factor stimulus
Any process that stops, prevents or reduces the frequency, rate or extent of cellular response to vascular endothelial growth factor stimulus.
Identifier: GO:1902548
Synonyms: down regulation of cellular response to vascular endothelial growth factor; down regulation of cellular response to vascular endothelial growth factor stimulus; down regulation of cellular response to VEGF; down-regulation of cellular response to vascular endothelial growth factor; down-regulation of cellular response to vascular endothelial growth factor stimulus; down-regulation of cellular response to VEGF
Parent terms: is a negative regulation of cellular response to growth factor stimulus; is a regulation of cellular response to vascular endothelial growth factor stimulus
Regulates: negatively regulates cellular response to vascular endothelial growth factor stimulus
Child terms with annotated genes: negative regulation of vascular endothelial growth factor signaling pathway (7)
